Organism: Saccharomyces cerevisiae S288C
Source: Saccharomyces Genome Database phenotype annotations

Genes whose perturbation gives this phenotype (14):
- DEF1 (DNA damage-responsive RNA polymerase-degradation factor DEF1): null, systematic mutation set PMID:24664350
- BRE1 (E3 ubiquitin-protein ligase BRE1): null, systematic mutation set PMID:24664350
- PEX4 (E2 ubiquitin-protein ligase peroxin 4): null, systematic mutation set PMID:24664350
- ASF1 (nucleosome assembly factor ASF1): null, systematic mutation set PMID:24664350
- MMS1 (Mms1p): null, systematic mutation set PMID:24664350
- TCO89 (Tco89p): null, systematic mutation set PMID:24664350
- SOD2 (superoxide dismutase SOD2): null, systematic mutation set PMID:24664350
- SLX5 (SUMO-targeted ubiquitin ligase complex subunit SLX5): null, systematic mutation set PMID:24664350
- SLX8 (SUMO-targeted ubiquitin ligase complex subunit SLX8): null, systematic mutation set PMID:24664350
- SSQ1 (Hsp70 family ATPase SSQ1): null, systematic mutation set PMID:24664350
- SOD1 (superoxide dismutase SOD1): null, systematic mutation set PMID:24664350
- RTT109 (H3 histone acetyltransferase RTT109): null, systematic mutation set PMID:24664350
- VPS75 (Vps75p): null, systematic mutation set PMID:24664350
- GCN5 (histone acetyltransferase GCN5): null, systematic mutation set PMID:24664350

Phenotype: resistance to chemicals: decreased (N-succinimidyl N-methylcarbamate)
Parent terms: is a resistance to chemicals: decreased
